Organism: Homo sapiens
Source: Enrichr library Rummagene transcription factors
Set type: gene sets mined from supplementary tables of open-access papers
Resource: https://rummagene.com/

Genes (450):
ACSL3, ACTR6, ACVR2B, ADAMTS3, ADAMTSL4, ADD2, ADD3, ADGRE1, ADGRF1, ADORA1, ADORA2B, AIM2, AKAP12, AKNAD1, ALDH1A3, AMOT, ANK3, ANKH, ANXA1, ARG2, ARHGAP12, ARHGAP26, ARHGEF19, ARHGEF6, ARHGEF9,
ARNT2, ARPP21, ATF7IP, ATP5MC2, ATRNL1, ATXN7L3, B3GNT7, BRD3, BTF3L4, BTG1, CADM1, CALB2, CBR4, CCDC149, CCDC169-SOHLH2, CCDC28A, CCDC77, CCNJL, CD1D, CD70, CD74, CD96, CDC37L1, CDH12, CDH13,
CDKN2C, CDYL2, CELSR3, CEP126, CHN1, CHRDL1, CLK3, CLMN, CMTM8, CNOT8, COL19A1, COL5A2, CORO2A, CORO2B, CPN1, CRACR2A, CSRP2, CTNNBIP1, CUEDC1, DAPL1, DDIT4, DDR2, DENND4A, DHRS3, DIXDC1,
DLK2, DMTF1, DNAJC22, DOCK4, DOK1, DPYSL5, DUSP6, EBF3, EFNA1, EFNA4, EGFLAM, EHBP1, EHD3, EIF3M, ELAPOR2, ELMO1, EMP2, EPHA3, ERCC1, ERRFI1, ETV4, EYA1, EYA4, EZH1, FABP6,
FABP7, FADS1, FAM169A, FAM53C, FAM78A, FERMT1, FEZ1, FGFRL1, FMNL2, FOSB, FRA10AC1, FRMD3, FRMD4A, FRMPD4, FRY, FSCN1, FST, FZD2, GABRA3, GAP43, GAS7, GCDH, GCHFR, GDNF, GLIS3,
GNAS, GPR153, GSK3B, GTSF1, H1-0, H1-3, H1-4, HAPLN1, HCCS, HDAC5, HECW1, HHEX, HIPK2, HIVEP3, HLA-DMA, HLA-DQA1, HLA-DQA2, HLA-DQB1, HLA-DQB2, HLA-DRA, HLA-DRB1, HLA-DRB3, HLA-DRB4, HLA-DRB5, HNRNPA1,
HNRNPA1L2, HNRNPA1L3, HOXA10, HOXA4, HOXA6, HOXB13, HOXB3, HOXB4, HOXB5, HOXB8, HOXB9, HOXC10, HOXC8, HS6ST2, HYLS1, IFT74, IGF1R, IGF2BP1, IGF2BP3, IGFBP2, IGFBP4, IL13RA2, INHBA, ITGA6, ITGB8,
ITPRID2, JAKMIP2, JMY, KCNK1, KCNN3, KCNN4, KIAA0040, KIAA1217, KIF5C, KLF9, KLHL9, KRT18, KRT7, LAMA4, LBX2, LEMD1, LHX1, LHX4, LIMCH1, LIN28B, LMNB1, LOXL3, LOXL4, LRATD2, LRP6,
LRP8, MAF, MAGEA10, MAGEA11, MAGEA3, MAGEA4, MAGEA6, MAGEA8, MAGEA9, MAGEA9B, MAML2, MAML3, MANSC1, MAP9, MDK, MED30, MEOX2, METTL26, MEX3A, MGST1, MINPP1, MLLT3, MLLT6, MMP16, MOSMO,
MPP2, MRC2, MRPL45, MRRF, MTAP, MXD3, MYADM, MYH14, MYH15, NALF1, NANOS1, NBR1, NCAM2, NDRG2, NDRG4, NF1, NFATC2, NFIA, NFIB, NFKB1, NGFR, NHERF2, NID1, NKX2-5, NLGN2,
NOB1, NOVA1, NPAS2, NR2F6, NR4A2, NRIP1, NTM, OAF, P2RX5, PACSIN3, PAIP1, PAIP2, PALM3, PAN2, PAX9, PBX1, PCBP4, PCDH1, PCDH10, PCDH17, PCDH9, PCDHA10, PCGF1, PCGF2, PCOLCE2,
PDCD4, PDE1C, PDE4A, PEMT, PGM2, PHC2, PHF21A, PITPNC1, PLAC8, PLCB1, PLCE1, PLD2, PLEKHG5, PMP22, PMPCB, PNPLA2, POLR1E, POU2F1, POU3F2, PPARG, PPFIBP1, PPP1R14B, PPP1R9A, PPP2R2A, PRKAG1,
PRKCZ, PRRT2, PRRT3, PRRX1, PSME4, PTN, PTPN3, QRFPR, R3HDM2, RAD18, RASSF8, RBMS2, RCL1, RCOR3, RFESD, RFX1, RFX3, RFX5, RGS16, RHOF, RIPOR2, RNF44, ROBO3, RORB, RPL3,
RPL37, RPS25, RPS27, RPS4X, RPS6KA3, RSPO1, RUMY1, RUMY2, RUMY3, RUMY4, RXRG, SALL1, SCAMP1, SCML2, SDC2, SERPINE2, SERPINF1, SERTAD4, SEZ6L2, SFMBT2, SH2B3, SHISA2, SIN3A, SINHCAF, SLC16A5,
SLC35F1, SLC45A3, SLC6A15, SLCO4A1, SLITRK4, SLITRK5, SLITRK6, SMARCA2, SMOC1, SNAI1, SNRPB2, SNTB2, SOBP, SOHLH2, SORBS2, SORCS1, SOX10, SOX11, SOX5, SPACA9, SPATS2L, SPRY2, SPRY4, SPSB3, SPTBN2,
SRGAP3, ST6GAL1, ST8SIA4, STAG1, STARD13, STIM2, STOML1, SULF2, SVIL, SYNE1, SYT1, SYTL5, TAGLN3, TBC1D4, TBL1X, TBL1Y, TCF12, TCF7L2, TFAP2B, TFAP2C, TFAP4, TFB1M, TFF2, TGDS, TGFA,
TGIF2, THRB, TIAL1, TIMP3, TLCD5, TLE4, TMCO6, TNFRSF19, TOP1, TPM2, TRNP1, TRPM3, TSHZ2, TSPAN12, TSPAN13, TTC39B, TUT4, UBASH3B, UBE2F, UQCC4, USP11, USP24, VGF, WDR18, WDR54,
WDR72, WIZ, WWP2, WWTR1, ZBTB44, ZCCHC24, ZEB1, ZFHX4, ZFP42, ZFPM2, ZMYM2, ZMYND8, ZNF143, ZNF22, ZNF35, ZNF385A, ZNF454, ZNF496, ZNF518B, ZNF804A, ZNG1A, ZNG1B, ZNG1C, ZNG1E, ZNG1F

Gene list: PMC9314667-Table 1.xlsx-Regulons-SOX11 SOX11
Study: PMC9314667
